Organism: Homo sapiens
Source: Probes & Drugs

Targets (5):
- ADRA2A (adrenoceptor alpha 2A): biochemical pActivity 5.57
- DRD2 (dopamine receptor D2): cellular pActivity 5.54
- DRD3 (dopamine receptor D3): cellular pActivity 6.37
- DRD4 (dopamine receptor D4): cellular pActivity 5.54
- HTR1A (5-hydroxytryptamine receptor 1A): biochemical pActivity 5.43

Compound: PD-165167
